# L-valine transmembrane transport

Organism: Rattus norvegicus
Source: Gene Ontology annotations
Aspect: biological process
Evidence codes: ISO sequence orthology

The directed movement of L-valine across a membrane.

Genes annotated directly (1):
- Slc43a1 (solute carrier family 43 member 1): involved in, ISO

Identifier: GO:1903785
Parent terms: is a valine transport; is a L-alpha-amino acid transmembrane transport
